Organism: Homo sapiens
Source: DSigDB
Evidence: Therapeutic Target Database

Inhibitor (4):
- FLT1 (fms related receptor tyrosine kinase 1)
- PDGFRB (platelet derived growth factor receptor beta)
- KDR (kinase insert domain receptor)
- PDGFRA (platelet derived growth factor receptor alpha)

Compound: SU11652
